# GO0032405 mutlalpha complex binding

Organism: Homo sapiens
Source: miEAA, miRWalk GO mature

microRNAs (25):
- hsa-let-7f-5p
- hsa-miR-1-3p
- hsa-miR-101-3p
- hsa-miR-106b-5p
- hsa-miR-124-3p
- hsa-miR-155-5p
- hsa-miR-15a-5p
- hsa-miR-16-5p
- hsa-miR-183-5p
- hsa-miR-18a-5p
- hsa-miR-192-5p
- hsa-miR-193b-3p
- hsa-miR-196b-5p
- hsa-miR-21-5p
- hsa-miR-215-5p
- hsa-miR-23b-3p
- hsa-miR-24-3p
- hsa-miR-26a-5p
- hsa-miR-26b-5p
- hsa-miR-30a-5p
- hsa-miR-324-3p
- hsa-miR-324-5p
- hsa-miR-484
- hsa-miR-615-3p
- hsa-miR-877-3p
